Organism: Caenorhabditis elegans
Source: Alliance of Genome Resources disease annotations
Evidence codes: IEA electronic annotation

Associated genes (5):
- tbb-1 (Tubulin beta chain): implicated via orthology, IEA based on TUB2 (Sce)
- ben-1 (Tubulin beta chain): implicated via orthology, IEA based on TUB2 (Sce)
- mec-7 (Tubulin beta-1 chain): implicated via orthology, IEA based on TUB2 (Sce)
- tbb-2 (Tubulin beta-2 chain): implicated via orthology, IEA based on TUB2 (Sce)
- tbb-4 (Tubulin beta-4 chain): implicated via orthology, IEA based on TUB2 (Sce)

Further genes annotated to more specific terms (5):
T22F3.12, cyn-1, cyn-7, cyn-3, cyn-2

Disease: facial paralysis
Severe or complete loss of facial muscle motor function. This condition may result from central or peripheral lesions. Damage to CNS motor pathways from the cerebral cortex to the facial nuclei in the pons leads to facial weakness that generally spares the forehead muscles. FACIAL NERVE DISEASES generally results in generalized hemifacial weakness. NEUROMUSCULAR JUNCTION DISEASES and MUSCULAR DISEASES may also cause facial paralysis or paresis.
Identifier: DOID:13934
Synonyms: central facial paralyses; Central Facial Paralysis; facial palsies; Facial Palsy; Facial Paralyses, Peripheral; Facial Paresis
Parent terms: is a facial nerve disease; is a Paralysis
Child terms with annotated genes: congenital facial palsy with ptosis and velopharyngeal dysfunction (3); Bell's palsy (5)
